# Cardiac arrest and ventricular fibrillation

Organism: Homo sapiens
Source: Enrichr library PheWeb 2019
Set type: genes mapped to variants associated with a trait
Resource: http://pheweb.sph.umich.edu/

Genes (13):
- TTC19 (tetratricopeptide repeat domain 19)
- TYW1 (tRNA-yW synthesizing protein 1 homolog)
- UMODL1 (uromodulin like 1)
- RP11-145E5.5
- NCK2 (NCK adaptor protein 2)
- GAP43 (growth associated protein 43)
- NCOR1 (nuclear receptor corepressor 1)
- OPCML (opioid binding protein/cell adhesion molecule like)
- TRIML1 (tripartite motif family like 1)
- PSG6 (pregnancy specific beta-1-glycoprotein 6)
- UMODL1-AS1 (UMODL1 antisense RNA 1)
- TMEFF2 (transmembrane protein with EGF like and two follistatin like domains 2)
- PIGL (phosphatidylinositol glycan anchor biosynthesis class L)
